familial male-limited precocious puberty
Drosophila melanogaster, Alliance of Genome Resources disease annotations

An endocrine system disease characterized by onset in early childhood of accelerated growth, early development of secondary sexual characteristics, and reduced adult height in males only that has material basis in heterozygous mutation in the LHCGR gene on chromosome 2p16.3.

Identifier: DOID:0111545
Synonyms: familial gonadotrophin-independent sexual precocity; familial gonadotropin-independent male-limited sexual precocity; familial gonadotropin-independent sexual precocity; familial precocious puberty; familial testotoxicosis; FMPP
Parent terms: is a autosomal dominant disease; is a Precocious Puberty
Evidence codes: IEA electronic annotation

Associated genes (1):
- Lgr1 (Leucine-rich repeat-containing G protein-coupled receptor 1): implicated via orthology, IEA based on LHCGR (Hsa)
